# sytl4

Organism: Homo sapiens
Source: Harmonizome dataset GeneRIF Biological Term Annotations
Set type: biological term
Association: gene-biological term associations from literature-supported statements describing functions of genes
Measurement: association by literature curation

synaptotagmin-like 4. This gene encodes a member of the synaptotagmin like protein family. Members of this family are characterized by an N-terminal Rab27 binding domain and C-terminal tandem C2 domains. The encoded protein binds specific small Rab GTPases and is involved in intracellular membrane trafficking. This protein binds Rab27 and may be involved in inhibiting dense core vesicle exocytosis. Alternate splicing results in multiple transcript variants that encode the same protein. [provided by RefSeq, Mar 2010] (NCBI Entrez Gene Database, 94121)

Genes (3):
RAB27A, STXBP1, SYTL4
